# MYB58 binding targets

Organism: Arabidopsis thaliana
Source: Plant Cistrome DAP-seq (O'Malley et al. 2016)
Assay: DAP-seq on native, methylated leaf genomic DNA
Peaks: 4576
Target rule: peak summit from 1,000 bp upstream to 200 bp downstream of the gene start

Genes with a peak near their start (1508):
3BETAHSD/D1, 4CL1, 4CL2, 4CL3, AAE18, AARE, ABA4, ABCB1, ABCB20, ABCB26, ABCB7, ABCF1, ABCG16, ABCG2, ABCG23, ABCG33, ABCG6, ABCI11, ABCI15, ABCI19, ABCI20, ACA5, ACA7, ACBP2, ACLA-1,
ACLA-2, ACLA-3, ACLB-1, ACP1, ACR6, ACT11, ACYB-2, ADK1, ADK2, ADSS, ADT1, ADT4, ADT5, ADT6, AER, AGL48, AGL61, AGO9, AGP10, AGP11, AGP19, AGP21, AGP9, AHA10, AIR1,
AK-HSDH I, AK-LYS1, AL2, ALDH10A9, ALDH2B7, ALDH3H1, ALDH3I1, ALKBH2, AO1, AO4, AOP3, APC8, APG5, APK, APR1, ARA7, ARAC5, ARF1, ARFA1F, ARFB1B, ARI8, ARLA1C, ARR3, ARR7, ASD1,
ASP4, AT1G01115, AT1G01350, AT1G01570, AT1G01880, AT1G01890, AT1G02110, AT1G03710, AT1G03920, AT1G04200, AT1G04300, AT1G04670, AT1G05136, AT1G05270, AT1G05290, AT1G05450, AT1G05562, AT1G06000, AT1G06010, AT1G06340, AT1G06550, AT1G06560, AT1G07520, AT1G07690, AT1G07730,
AT1G07940, AT1G08040, AT1G08710, AT1G09130, AT1G09176, AT1G09460, AT1G10350, AT1G10530, AT1G11230, AT1G11360, AT1G11440, AT1G11785, AT1G11860, AT1G12000, AT1G12230, AT1G12411, AT1G12451, AT1G12460, AT1G12570, AT1G12650, AT1G13350, AT1G14170, AT1G14430, AT1G14450, AT1G14455,
AT1G14600, AT1G15200, AT1G15250, AT1G15260, AT1G15400, AT1G15410, AT1G15830, AT1G16180, AT1G16310, AT1G16350, AT1G17430, AT1G18720, AT1G18735, AT1G19170, AT1G19190, AT1G19485, AT1G19660, AT1G19930, AT1G20290, AT1G20490, AT1G20680, AT1G20816, AT1G20950, AT1G20967, AT1G21420,
AT1G21440, AT1G21530, AT1G21864, AT1G22067, AT1G22403, AT1G22410, AT1G22440, AT1G22470, AT1G22830, AT1G22980, AT1G23110, AT1G23120, AT1G23460, AT1G23710, AT1G23850, AT1G24000, AT1G24030, AT1G24110, AT1G24140, AT1G24210, AT1G24267, AT1G24430, AT1G24600, AT1G25530, AT1G25550,
AT1G26160, AT1G26200, AT1G26590, AT1G26815, AT1G26916, AT1G26920, AT1G27260, AT1G28400, AT1G28610, AT1G28680, AT1G28815, AT1G29025, AT1G29070, AT1G29370, AT1G29380, AT1G29540, AT1G29880, AT1G30475, AT1G30750, AT1G31380, AT1G31440, AT1G31935, AT1G32780, AT1G33080, AT1G34047,
AT1G34350, AT1G34640, AT1G35180, AT1G35181, AT1G35830, AT1G36675, AT1G37020, AT1G43765, AT1G44191, AT1G44920, AT1G44970, AT1G44990, AT1G47280, AT1G47480, AT1G47940, AT1G47970, AT1G47980, AT1G48060, AT1G48570, AT1G48830, AT1G48840, AT1G48860, AT1G48990, AT1G49010, AT1G49490,
AT1G49650, AT1G50020, AT1G50691, AT1G51650, AT1G52100, AT1G52660, AT1G52820, AT1G53780, AT1G55210, AT1G55535, AT1G55928, AT1G56020, AT1G56150, AT1G56230, AT1G56310, AT1G56400, AT1G56540, AT1G57720, AT1G57780, AT1G57850, AT1G58170, AT1G58242, AT1G61670, AT1G61960, AT1G62333,
AT1G63070, AT1G63080, AT1G63100, AT1G63140, AT1G63230, AT1G63870, AT1G64150, AT1G64600, AT1G64628, AT1G64680, AT1G65570, AT1G66480, AT1G66553, AT1G66650, AT1G66810, AT1G66820, AT1G67180, AT1G67635, AT1G67700, AT1G68185, AT1G68585, AT1G68850, AT1G68960, AT1G69060, AT1G69080,
AT1G69150, AT1G69170, AT1G69420, AT1G69910, AT1G70130, AT1G70340, AT1G70500, AT1G70640, AT1G70990, AT1G71691, AT1G71970, AT1G72010, AT1G72070, AT1G72110, AT1G72120, AT1G72230, AT1G72240, AT1G72350, AT1G72410, AT1G73240, AT1G74060, AT1G74360, AT1G74370, AT1G75150, AT1G75160,
AT1G75163, AT1G75166, AT1G75180, AT1G75190, AT1G75290, AT1G75370, AT1G75720, AT1G75800, AT1G76065, AT1G76070, AT1G76240, AT1G76370, AT1G76550, AT1G77500, AT1G77520, AT1G77660, AT1G77855, AT1G78400, AT1G78560, AT1G78750, AT1G78990, AT1G79640, AT1G80360, AT1G80865, AT2G01010,
AT2G01023, AT2G01600, AT2G02610, AT2G03505, AT2G03821, AT2G04400, AT2G05220, AT2G05632, AT2G05635, AT2G05920, AT2G06090, AT2G06845, AT2G07640, AT2G13422, AT2G14255, AT2G14520, AT2G14692, AT2G14860, AT2G14870, AT2G15260, AT2G15300, AT2G15580, AT2G16760, AT2G18720, AT2G18890,
AT2G18917, AT2G19290, AT2G19385, AT2G19750, AT2G20470, AT2G20921, AT2G21340, AT2G21480, AT2G21990, AT2G22420, AT2G22530, AT2G22750, AT2G22807, AT2G22890, AT2G22905, AT2G22930, AT2G23118, AT2G23450, AT2G23910, AT2G24310, AT2G24600, AT2G24700, AT2G25355, AT2G25360, AT2G25970,
AT2G27240, AT2G27285, AT2G27700, AT2G28060, AT2G28410, AT2G28430, AT2G28440, AT2G28770, AT2G28940, AT2G29040, AT2G29210, AT2G29600, AT2G29628, AT2G29710, AT2G30850, AT2G31040, AT2G31210, AT2G32090, AT2G32190, AT2G32430, AT2G33051, AT2G33255, AT2G33360, AT2G33850, AT2G33890,
AT2G33900, AT2G34170, AT2G34590, AT2G34620, AT2G35120, AT2G35170, AT2G35208, AT2G35390, AT2G35410, AT2G35750, AT2G35760, AT2G36210, AT2G36290, AT2G36295, AT2G36860, AT2G36881, AT2G37478, AT2G37480, AT2G37900, AT2G38304, AT2G38600, AT2G38780, AT2G38823, AT2G39710, AT2G40070,
AT2G40820, AT2G41040, AT2G41170, AT2G41415, AT2G41451, AT2G42020, AT2G42060, AT2G42140, AT2G42760, AT2G43160, AT2G43375, AT2G43386, AT2G43390, AT2G43420, AT2G43700, AT2G43745, AT2G43760, AT2G43770, AT2G43800, AT2G44130, AT2G44300, AT2G44304, AT2G44310, AT2G44380, AT2G44581,
AT2G44710, AT2G44730, AT2G44735, AT2G45290, AT2G45300, AT2G45620, AT2G45910, AT2G45930, AT2G45940, AT2G46320, AT2G46550, AT2G46690, AT2G47530, AT2G48130, AT3G01325, AT3G01580, AT3G01705, AT3G01810, AT3G01820, AT3G01980, AT3G02160, AT3G02360, AT3G02420, AT3G02450, AT3G02460,
AT3G02880, AT3G03940, AT3G04500, AT3G04590, AT3G04780, AT3G05050, AT3G05320, AT3G05560, AT3G05600, AT3G05602, AT3G05685, AT3G05725, AT3G05920, AT3G06200, AT3G06390, AT3G06620, AT3G07200, AT3G07290, AT3G07900, AT3G08570, AT3G08630, AT3G08890, AT3G09980, AT3G10060, AT3G10120,
AT3G10840, AT3G10845, AT3G11100, AT3G11210, AT3G11285, AT3G11320, AT3G11490, AT3G11780, AT3G11800, AT3G12100, AT3G12900, AT3G13590, AT3G13600, AT3G13760, AT3G13820, AT3G14100, AT3G14360, AT3G14830, AT3G14960, AT3G15010, AT3G15770, AT3G15830, AT3G15860, AT3G15870, AT3G16660,
AT3G16710, AT3G16940, AT3G17130, AT3G17410, AT3G17500, AT3G17680, AT3G17998, AT3G19100, AT3G19120, AT3G19360, AT3G20510, AT3G20850, AT3G20898, AT3G21300, AT3G21310, AT3G22450, AT3G22540, AT3G22600, AT3G22620, AT3G22750, AT3G23320, AT3G23390, AT3G23460, AT3G23570, AT3G23750,
AT3G24068, AT3G24070, AT3G24518, AT3G24600, AT3G24840, AT3G25400, AT3G25795, AT3G25855, AT3G26700, AT3G27500, AT3G27570, AT3G27680, AT3G28193, AT3G28216, AT3G28220, AT3G28440, AT3G28460, AT3G28720, AT3G29305, AT3G29310, AT3G29680, AT3G31430, AT3G33528, AT3G33530, AT3G42550,
AT3G43829, AT3G44450, AT3G44850, AT3G45490, AT3G45580, AT3G45620, AT3G45840, AT3G46650, AT3G46658, AT3G46870, AT3G48180, AT3G48810, AT3G48840, AT3G48880, AT3G49320, AT3G49330, AT3G49645, AT3G49650, AT3G50030, AT3G50120, AT3G50123, AT3G50210, AT3G50682, AT3G50685, AT3G51130,
AT3G51135, AT3G51230, AT3G51560, AT3G51930, AT3G52170, AT3G52285, AT3G52740, AT3G52790, AT3G53080, AT3G53100, AT3G53190, AT3G53220, AT3G53600, AT3G54085, AT3G54250, AT3G54360, AT3G54363, AT3G54366, AT3G54680, AT3G54980, AT3G55060, AT3G55070, AT3G55735, AT3G57250, AT3G57500,
AT3G57620, AT3G58320, AT3G59300, AT3G59880, AT3G60075, AT3G60110, AT3G60560, AT3G61490, AT3G61820, AT3G61947, AT3G61950, AT3G62097, AT3G62180, AT3G62220, AT3G62580, AT3G63320, AT3G66652, AT4G00238, AT4G00530, AT4G00695, AT4G01575, AT4G02655, AT4G02660, AT4G02760, AT4G03020,
AT4G03140, AT4G03405, AT4G03410, AT4G03480, AT4G05620, AT4G06534, AT4G08210, AT4G09810, AT4G10430, AT4G10510, AT4G10820, AT4G11020, AT4G11680, AT4G11690, AT4G12220, AT4G12230, AT4G12545, AT4G12640, AT4G13070, AT4G13450, AT4G13820, AT4G13918, AT4G14190, AT4G14200, AT4G15010,
AT4G15020, AT4G15120, AT4G15930, AT4G15960, AT4G16080, AT4G16380, AT4G16530, AT4G17280, AT4G17920, AT4G17930, AT4G18690, AT4G18810, AT4G18815, AT4G19110, AT4G19112, AT4G19829, AT4G19925, AT4G20040, AT4G20390, AT4G21630, AT4G21640, AT4G22110, AT4G22190, AT4G22305, AT4G22310,
AT4G22320, AT4G22470, AT4G22753, AT4G23885, AT4G24070, AT4G24130, AT4G24975, AT4G25315, AT4G25320, AT4G25580, AT4G25680, AT4G25690, AT4G25692, AT4G26220, AT4G26385, AT4G26390, AT4G26400, AT4G26483, AT4G26880, AT4G26940, AT4G27020, AT4G27570, AT4G28290, AT4G28405, AT4G28450,
AT4G28460, AT4G29970, AT4G30240, AT4G31320, AT4G31360, AT4G32140, AT4G32470, AT4G33080, AT4G33565, AT4G34215, AT4G35170, AT4G35837, AT4G35840, AT4G35880, AT4G36105, AT4G36420, AT4G36648, AT4G36770, AT4G36808, AT4G36945, AT4G37290, AT4G38030, AT4G38040, AT4G38080, AT4G38710,
AT4G38940, AT4G38950, AT4G39230, AT4G39235, AT4G39320, AT4G39530, AT4G39550, AT4G39756, AT4G39970, AT4G40045, AT4G40085, AT59, AT5G01020, AT5G01849, AT5G01850, AT5G01870, AT5G01880, AT5G02220, AT5G02280, AT5G02540, AT5G02580, AT5G02850, AT5G02870, AT5G03010, AT5G03810,
AT5G05220, AT5G05530, AT5G05640, AT5G05650, AT5G05945, AT5G05985, AT5G06450, AT5G07400, AT5G07475, AT5G08250, AT5G08300, AT5G08500, AT5G09655, AT5G10160, AT5G10525, AT5G10750, AT5G11020, AT5G11225, AT5G13520, AT5G13720, AT5G13900, AT5G14150, AT5G14160, AT5G14360, AT5G14410,
AT5G14470, AT5G14690, AT5G14970, AT5G14980, AT5G14990, AT5G15200, AT5G15790, AT5G15870, AT5G15880, AT5G16250, AT5G16330, AT5G16720, AT5G16730, AT5G16740, AT5G16920, AT5G17010, AT5G17090, AT5G17160, AT5G17210, AT5G17590, AT5G17820, AT5G19060, AT5G19240, AT5G19257, AT5G19440,
AT5G19485, AT5G19760, AT5G22020, AT5G22200, AT5G23170, AT5G23390, AT5G23460, AT5G23750, AT5G23890, AT5G23920, AT5G23950, AT5G24430, AT5G24640, AT5G24650, AT5G24760, AT5G25080, AT5G25230, AT5G25300, AT5G25360, AT5G26220, AT5G26300, AT5G26620, AT5G26690, AT5G26700, AT5G26730,
AT5G26731, AT5G26960, AT5G27430, AT5G27470, AT5G27889, AT5G27890, AT5G28500, AT5G29054, AT5G34780, AT5G35380, AT5G35480, AT5G35732, AT5G36920, AT5G38510, AT5G38520, AT5G38790, AT5G39230, AT5G39410, AT5G40000, AT5G41675, AT5G41690, AT5G42060, AT5G42232, AT5G42310, AT5G42510,
AT5G42620, AT5G42655, AT5G42830, AT5G43190, AT5G43930, AT5G44350, AT5G44720, AT5G44730, AT5G45360, AT5G46115, AT5G46160, AT5G46660, AT5G46810, AT5G47250, AT5G47260, AT5G47530, AT5G47700, AT5G47710, AT5G48530, AT5G48835, AT5G49180, AT5G49350, AT5G49860, AT5G49900, AT5G50010,
AT5G50011, AT5G50012, AT5G50360, AT5G50370, AT5G51140, AT5G51530, AT5G51830, AT5G51910, AT5G51920, AT5G53150, AT5G53990, AT5G55860, AT5G56370, AT5G56770, AT5G57860, AT5G58000, AT5G58100, AT5G58150, AT5G58160, AT5G58375, AT5G58790, AT5G59460, AT5G59470, AT5G59860, AT5G60060,
AT5G60580, AT5G60710, AT5G61510, AT5G61570, AT5G61670, AT5G61970, AT5G62210, AT5G62350, AT5G62780, AT5G63480, AT5G64816, AT5G65533, AT5G65535, AT5G65540, AT5G66010, AT5G66053, AT5G66120, AT5G66240, AT5G67455, ATA1, ATCAD4, ATCHX7, ATCSLB05, ATG12A, ATG8G,
ATGA2OX1, ATIM, ATKDSA2, ATL43, ATMS1, ATR2, ATRAD17, ATU2AF65A, AVP1, BAN, BBX19, BCA4, BCAT-1, BCAT4, BCDH BETA1, BCE2, BGAL5, BGLU17, BGLU45, BGLU46, BGLU7, BHLH101, BIA1, BIL4, BIN4,
BIO1, BLH6, BOU, BPC6, BPM2, BRIZ2, BTF3, BZIP17, bZIP6, C4H, CAB1, CAD5, CAD9, CAM9, CASP5, CB5-B, CB5-C, CBL, CBR, CCD1, CCH, CCoAOMT1, CCR1, CCS, cdc2cAt,
CDF1, CDKD1;1, CER4, CHIL, CHR11, chx28, cICDH, CINV1, CINV2, CIPK18, CIPK8, CK1, CKL2, CKS1, CLASP, CLE11, CLH2, CLPB4, CM1, CNGC19, COB, COQ3, CP12-3, cpHsc70-2, CPI1,
CPK30, CPK33, cPT5, CRK29, CRLK1, CRLK2, CSA1, CSLE1, CSR1, CUE1, CUL3B, CXE12, CYCB2;4, CYCD7;1, CYCJ18, CYCP1;1, CYCP3;2, CYP704B1, CYP705A1, CYP705A22, CYP705A6, CYP710A2, CYP71A28, CYP721A1, CYP76C2,
CYP86A2, CYP86B1, CYP98A3, CYSC1, ddf2, DDL, DEL1, DET1, DFB, DFL2, DFR, DGAT3, DHNAT1, DHS1, DIR5, DIR6, DJ1F, DMS11, DOX1, DRL1, EB1B, ECT1, EDA4, EDA9, EIF3E,
EIF4G, EMB1080, EMB1135, EMB1144, EMB269, EMB2745, EMB2762, EMB2765, EMB2775, EMB3119, EMB3135, ENODL14, ENT1, ERF104, ERF71, ESK1, ESP, ETFQO, EXO70D3, EXO70G2, EXT10, F3H, FACT, FAD2, FAD3,
FADA, FD3, FER, FKF1, FLR1, FRA1, FRA8, FRL2, FRO6, FRO8, FRS4, FTSH12, FUT8, G18F, G2484-1, G3Pp5, G4, G6PD4, G6PD6, GATA9, GATL10, GATL5, GAUT11, GCD1, GCL2,
GEA6, GH9B5, GHR1, GILP, GIS2, GLB1, GLDP2, GLN1;4, GLP5, GLP8, GLR2.6, GME, GolS10, GPAT7, GPDHp, GRP23, GRX480, GS2, GSA1, GSL8, GSR2, GSTF12, GSTF9, GSTU20, GulLO5,
GUN1, GUT2, HB-3, HCD1, HCT, HMA4, HMG, HOG1, HOL2, HSI2, HSL2, HSP93-III, HTA11, HTH, HXK1, IAA15, IAGLU, ICK3, ICU2, IDL1, IGMT5, ILL6, IMPA-7, IMS1, IOS1,
IPK1, iqd17, IQD23, IQD3, IRX15-L, IRX3, J20, JAZ5, KAB1, KAS III, KAT5, KCS10, KEG, KNAT3, KNAT7, KPL, KUP11, KUP5, LAC12, LAC13, LBD38, LCR12, LCR45, LCR60, LHCB6,
LIN2, LIP1, LOG5, LOS4, LPD1, LPLAT1, LPR1, LpxK, LRB1, LSH1, LTP6, LTPG2, LUL3, LUP5, LYK5, LysoPL2, MAC3B, MAMI, MAP1B, MAP65-1, MAPKKK18, MAPR3, MAT3, MBP1, MBP2,
MCT1, MEE3, MEE32, MEE53, MEE60, MFP2, MIR159a, MIR165a, MIR167d, MIR171b, MIR171c, MIR2111a, MIR319b, MIR828, MIR835, MIR866, MIR869, MLO3, MLP423, MLS, MS2, MT1C, MTHFR1, MTHFR2, MUB6,
MUR1, MYB3, MYB32, MYB33, MYB4, MYB43, MYB56, MYB7, MYB84, MYB89, NAC006, NAC014, NAC057, NAC088, NAC096, NCED5, NCRK, NEK5, NF-YA6, NF-YC4, NGA3, NIP1, NIT4, NRT2.3, NRT2.6,
NS1, NTT1, OASB, OFP15, OFP17, OFP5, OMR1, ORC1B, ORP1C, P4H5, PAL1, PAL2, PAL4, PAP25, PARP2, PAS1, PD1, PDIL5-1, PDLP1, PDLP3, PDLP7, PEPR1, PEPR2, PER64, PEX1,
PGDH, PGK, PGM, PHO2, PHT2;1, PIFI, PIL6, PIP2;5, PLDBETA1, PMEPCRF, PMI1, PMSR2, PnsB4, Pnsl5, POLA2, POR, PP2-A4, PP2-B14, PPa5, PPa6, PPD1, PR4, PRA1.A2, PRA1.G2, PREP2,
PRK, PRK1, PROPEP3, PROPEP6, PRP39-2, PRP4, PRR3, PSAD-1, PSAG, PSAT, PTAC18, PTR6, PUM18, PUP3, PUP6, PUP8, PUX5, PYR6, QQT2, QRT3, RAD52-2, RALFL24, RAN4, RANGAP1, RAPTOR1,
RARE1, RbcX2, RBOHA, RCI2B, RD19, REV3, RFC3, RGTA1, RHA1, RHA3B, RHM1, RKL1, RLP27, RLP3, RNR2A, ROP1, ROP2, RPA, RPL21C, RPL9, rps15ab, RPS5B, RRA3, RRP41, RS40,
RTFL15, RUL1, RUS6, RWA4, RWP1, RXF26, SAC52, SAC8, SAM-2, SAM1, SAPX, SBP2, SBTI1.1, SCL30, scpl10, scpl28, scpl29, scpl39, SDR2, SEN1, SFGH, SGB1, SHM1, SHM4, SHS1,
SIEL, SK2, SK42, SKP2B, sks8, SLG1, SMT1, SMT2, SNOR108, SNX2b, SOS3, SOT12, SOT16, SOT17, SPL7, SRF3, SS2, SSR16, ST4B, STP12, STR18, SUB1, SURF1, SUVR1, SUVR2,
SUVR4, SWEET10, SYP122, SYP61, TBL30, TBL33, THO5, Tic20-IV, TIFY8, TIL1, TLP1, TO2, TOC120, TOP1ALPHA, TPD1, TPR14, TPR3, TPR8, TPX1, TRA2, TRM14, TRM20, TRP1, TSA1, TSB1,
TSB2, TSC10A, TT2, TTG2, TUA5, U6acat, UAP56a, UBA 2, UBC8, UBP3, UBQ9, UCC1, UGT73B2, UGT73B4, UGT74B1, UGT74D1, UGT74F1, UGT78D1, UGT78D2, UGT85A7, UGT88A1, UGT89B1, ULI3, UMAMIT36, UMAMIT37,
UNE7, UPL2, URE, UXS6, VAMP725, VAP27-1, VAP27-2, VPS60.1, VRN1, VSR2, WAKL6, WDR5b, WEB1, WIN2, WLIM2a, WNK10, WNK4, WPP1, WRKY15, WRKY27, WRKY62, XBAT34, XPL1, XTH20, XTH25,
XTR6, XXT5, YLS2, YLS5, YUC11, ZAT6, ZEU1, ZFP1

Family: MYB
Product: myb domain protein 58
GEO sample: GSM1925460
